LOC100129034
Homo sapiens, miEAA, NPInter mature

microRNAs (7):
hsa-miR-129-2-3p hsa-miR-129-5p hsa-miR-146a-3p hsa-miR-146b-5p hsa-miR-27b-3p hsa-miR-320b hsa-miR-7153-5p
